bZIP3 (AT5G15830) (part 3 of 3)
Arabidopsis thaliana, AGRIS AtRegNet

DAP-seq targets, PMID 27203113, continued:
BETAG4, COPT2, AT1G01890, AT3G10580, AT4G16745, MS5, AT3G12900, AT4G36988, AT3G51980, AT1G10090, AT2G10802, AT1G47400, AT1G73850, CNX3, FBH4, ERD5, OPR3, AT3G44370, AT5G50175, AT3G20300, AT2G29810, AT5G03490, AT3G56810, AT5G11560, PFA-DSP2,
AT4G14500, CDF2, AT1G23040, AT2G42760, BOR4, TBL36, AT4G02100, AT3G13040, AT3G47543, ADA2A, AT1G63980, GH3.3, AT2G36690, AT1G03220, RD19, CYP94B1, URED, AT2G46787, AT4G37175, AT2G37730, AT4G16430, AT2G42910, AT4G26130, AT1G07280, AT2G38740,
UGP1, AT4G15955, AT4G23432, AT1G72350, BPC5, AT3G53402, AT2G47960, LBD1, AT5G01210, AT1G07820, PREP1, AT4G29400, AT5G60260, AT3G18430, BXL2, HB-7, ZIFL2, ECS1, AT5G45116, AT1G01670, CESA10, AT1G10850, AT2G36470, AT3G58030, AT2G41190,
AT5G28667, GRF3, AT1G16510, CPN20, AT5G63180, AT4G16460, AT4G20250, MYBC1, AT1G35995, AT2G24440, AT5G27460, AT3G63480, AT1G30820, NRT2:1, cPT6, GAMMA CAL1, UMAMIT19, AT2G25430, AT3G17950, AT1G24095, AT3G25640, BGLU28, AT1G56190, NPY3, AT4G02850,
AT5G45840, AT2G45360, AT3G11325, AT2G20780, AT2G43140, LPR2, AT5G19090, AT5G57391, AT5G49710, AT1G48405, GATL2, EXO70A1, MIOX4, AT2G47870, AT1G41930, EXPA9, PAP8, AT5G53330, HIPP25, CYCP3;2, AT2G02640, PA200, CHX3, AT3G24190, EXPA2,
RUG2, AT4G36860, AT5G17510, AT1G79150, DRP4B, LPD1, AT4G11670, POR C, MAPKKK16, LHCB2.3, DIN10, AT1G49930, AT3G33055, TDT, BBX31, DEAR2, WNK1, AT3G13740, OCT6, AT2G24660, AT4G27875, AT1G53640, AT3G32405, KEA5, RTFL2,
AT3G48810, AT1G69020, AGL26, AT2G35290, CYP76C1, AT5G58620, EXL7, PHT3;3, AT1G12570, DSI-1VOC, RCAR3, HDR, CAB2, WRKY38, AT3G56750, CINV1, AT4G20830, AT4G20700, RPS5, SWI1, AT2G27080, AT1G49440, CIL, AT3G28705, MAPKKK13,
SR45a, ACAT2, ORP2B, NF-YC9, KNAT3, AT5G50460, UNE5, AT1G61260, RAB1C, ATL2, AT5G59260, AT3G45020, AT2G11880, AT3G62220, AT5G39560, CYP714A1, AT1G59710, TAF11b, AT4G33980, AT2G30270, AT2G05753, AT5G47830, HCF136, AT3G19085, NET3A,
RLP1, AT4G11300, HON5, AT4G15270, CALS5, AT1G66130, AT4G08967, AT2G23755, AT5G03590, CYP71B34, AT1G67020, CPT, Hsp70-2, CYP76C5, GAE1, MCM6, ISA3, UBP22, SESA5, AT3G29110, AT3G46890, AT5G02220, AT1G73875, AGL6, MLP-300B,
AT1G66190, AT1G49450, AT1G08340, AT2G23390, AT5G17670, AT2G47540, AT1G10530, AT3G21290, AT3G03280, BKI1, AT5G35760, PERK1, CYP86A8, AT2G20400, BZO2H3, ERF9, AT1G02670, AT1G64600, DPE1, CYP89A2, AGL53, CCR2, AT3G22053, AT5G32610, IAA33,
AT1G77370, AT2G30105, AT2G23690, AT5G14370, GATL3, AT4G35870, AT5G42190, PP2-B15, TS1, CIP1, CBSX4, EIF3G1, RALFL32, AT1G10865, AT4G26095, IAA30, BBX10, AT5G57070, AT2G45750, AT4G17680, RSH3, AT1G49330, AT3G16280, OFP12, PHV,
AT3G54730, AT2G31810, CXE16, AT5G34749, APK2B, AT4G32285, AT2G19210, AT5G43540, AT5G58400, AT5G02950, AL3, AT4G10940, AT5G09450, AT2G27229, AT2G15410, AT3G60520, BNQ2, SIP2, UGT78D1, POP1, AT2G47150, ESK1, AT5G43415, AT3G42796, IGMT5,
WRKY2, AT2G14630, AT4G32860, AT5G60630, AT5G03980, NAC045, SOBIR1, AT3G19035, AT3G62110, AT2G18360, AT3G27330, AT1G53163, AT2G17960, PSAO, AT3G49820, AT4G10970, AT1G79520, BAG2, AT4G38330, AT3G54360, AT5G59080, AT3G03776, AT5G05280, NET3C, AT5G51730,
AT1G02630, AT5G24580, AT2G32020, AT5G37540, AT1G04140, AT1G79160, PDLP6, AT3G13350, AT1G77340, AT1G56140, AT1G12423, AT2G27590, AT1G26580, AT5G15790, MT1A, AT1G70420, BT5, AT2G24020, AT3G61690, AT1G27860, PRPL28, AT3G06390, ADK, PDV1, TPL,
AOX2, FAD3, AT1G06540, AT3G18360, AT1G58390, AT1G64530, AT2G38905, AT1G29355, ChiC, FSD1, AT3G19690, FUT3, cPT8, AT1G32410, AT2G35910, AT5G23280, MIF2, AT3G51890, AT3G13130, ERS, CYSA, AT3G26782, ERF6, UKL5, PP2-A15,
AT5G44590, AT1G34340, UGT75B2, AT4G16010, AT3G43110, SMG7, CYP81D8, AT2G13460, AT1G78280, AUR2, AT1G64050, AT5G66650, TIL, AT5G16810, FBP, AT3G61490, AT5G27238, COL4, AT5G17795, AT4G24480, DCP2, MTHSC70-2, TRX-M4, KLCR2, AT5G48970,
AT5G01070, AT3G22410, AT4G32030, GATA4, PDS1, AT1G74840, AT1G34300, AT1G77200, AT5G65440, AT1G25500, LHT7, AT1G05894, AT2G15260, AT1G42460, AT2G33680, SWEET10, ILP1, AT1G05370, AT2G48160, MAD1, AT3G15548, AT1G36440, AT3G08670, FLS1, Cand7,
AT3G56360, PIMT2, CLA1, GH3.1, AT1G80850, AT4G18220, XND1, AT1G61780, AT1G13609, AT2G28480, AT3G15520, UGT78D2, AT1G33110, AT2G29670, AT4G24840, AT3G13600, AT3G12130, AT2G42490, AT5G01050, AT5G65925, AT4G35130, AT1G26800, PERK10, AT3G50895, AT2G42350,
AT5G39581, AT4G29960, ZIP4, AT2G19803, CCD7, AT3G23700, AT5G28400, EXO70D3, AT3G06433, HVA22B, BTI1, PYL6, AT4G00030, STV1, ARC5, AT5G65166, AT4G10925, AT5G49560, SAG29, AGO1, MBD7, AT3G49440, AT1G02816, CYP82F1, AT3G09670,
AT4G29780, PIRL1, ATCAD4, AT4G26810, BBX16, AT4G04692, AT5G44360, SBP1, AT2G06822, ATL6, AT1G68810, AT2G32360, AT5G05190, AT4G06670, UXS4, AT1G20967, PD1, AT3G11560, AT1G07870, SCL8, CPK13, AT5G05282, MSL3, AT5G44260, DUO3,
AT5G42965, AT3G57900, TUB5, AT5G28470, AT2G36040, AT2G45040, AT4G38950, AT5G12150, AT5G15570, AT4G33467, PUM24, AT1G46840, EMB2279, AT4G08340, KAT3, NRT2.6, TRP1, AT1G76185, AT3G44420, AT2G19320, AIRP2, GAUT4, NRPB1, AT5G64910, AT1G27350,
RFC3, MSH4, AT3G12210, ZW18, ZKT, Tudor1, DOX1, RH1, ZAT6, AT4G23540, FER2, STY2, OXS2, PID2, AT1G28720, HAC4, IPK1, AAPT1, AT2G03980, PARC6, AT1G67930, AT5G60170, AT3G49070, SULTR1;2, AT2G18480,
XTH6, KING1, HBP1, AT5G57610, CIPK16, CXE17, AT3G16175, AT3G52030, PME3, AT3G42430, AT3G53950, AT3G48275, AT4G03300, TET2, OBP4, AT1G73860, RBP31, AT5G67220, GATL7, PSBP-2, AT4G11390, AT3G53470, AT3G62260, AT5G25930, AT3G17152,
ORG1, AT1G23710, AT1G57600, AT1G75740, AT3G25160, PUM19, AT3G49310, AT1G02550, CYCA1;2, AT1G26390, KUP6, AT1G70640, F8H, CYP81F2, ABCG34, AT4G33150, AT3G54000, PSBW, ALDH3I1, AT2G04845, AT1G32390, AT1G15670, AT3G61560, SEP4, AT1G56220,
DGAT3, TCP17, EPC1, GATA7, AT5G52410, AT5G19270, AT1G08900, AT2G34950, KCO3, TAF14, AT3G05415, AT5G16430, AT2G25330, ZW9, AT4G00905, CRY3, PI4K GAMMA 4, AT1G12080, AT5G01075, AT5G51670, LBO1, MIR852, AT3G13510, AT3G62570, SUO,
AT3G45990, NAC101, RBCS1A, AT1G75620, IRX9-L, AT1G75730, AT4G16470, ZF3, CRL, IDD12, CCoAOMT1, AT5G23470, AT1G74300, AT4G37220, AT2G14255, ACC2, AT4G38060, AT3G46250, SDR5, AT1G76580, KT1, AT5G17040, AT5G11460, AT2G31050, AT3G12370,
AT1G47470, AT2G27950, AT4G18950, AT2G18876, EXL4, AT4G12100, AT2G26780, AT5G65205, PPa2, AT3G45950, NPR1, CP29, AT1G64580, AT2G21830, AT3G58640, UTR3, AT3G26935, PP2-A13, BBX15, AT3G59470, NTT1, GBSS1, EDS16, ATZW10, ORA59,
AT3G27250, AT4G18820, PLDBETA2, AT4G04550, LBD31, UGT72B3, AT3G21600, CRF6, PTAC16, KCR2, EMF1, FMO GS-OX4, BES1, AOX1D, AT2G01275, AT3G53630, AT1G21000, AT4G17810, MIR172b, AT5G06580, LBD39, AT1G64620, AT5G35602, SDF2, AT3G33154,
CAM3, AT5G57655, GMI1, AT3G28430, AT1G31150, AT1G12790, AT5G13260, AT2G20690, AT3G59300, AT1G47660, AT5G62998, AT2G21570, CYP72A15, AT4G16640, AT3G21215, AT1G44608, CYCP2;1, AT1G16025, MYB56, AT4G20190, AT5G66052, AT3G59850, EFS, HMA3, RTFL12,
AT1G31030, AT2G05550, AT3G52710, AT5G29210, AT3G31314, AT4G36515, MYB90, AT1G56040, APG5, AT1G66480, AT4G32175, AT1G63870, CYP702A3, ATAF2, SDP1, AT4G08660, NST-K1, WRKY28, SUS1, AT5G15510, SPT16, AT2G28970, AT5G07170, MYB122, AT1G55440,
AGP3, AT2G10210, AT5G39530, AUG6, CRK3, AT5G01130, VAMP712, HAT22, AT1G78230, AT3G48390, PRA1.F4, AT2G12680, AT5G52180, AT1G07650, PHYLLO, AT4G32760, TET12, AT4G06700, AT5G02160, MYB82, AT5G17750, AT4G22980, PDLP4, AT1G26270, ATNTH1,
ARAD2, AT1G26400, AT5G14500, AT1G69080, AT1G14330, AT2G16760, ddf2, AT2G16310, AT2G25015, AT1G33420, AT2G21990, PIRL4, AT1G35030, TBL23, AT5G39350, BCDH BETA1, AT2G01667, AT4G11845, AT2G40070, NTRC, FUM2, IAA7, AT3G55840, RPS2, ABF1,
AT2G47740, AT3G07660, AT5G62890, AT2G39851, AT3G50910, TRE1, TGA9, OPCL1, AT1G69570, HEME2, GSTU22, SHT, AT1G22430, AT4G21930, AT1G65485, AT5G34854, AT2G17975, AT3G61420, CNGC7, ASA1, ERD9, AT1G02700, PGP1, GAMMA-H2AX, AT3G11415,
ATL63, AT4G03100, RLP14, AGP21, PGL1, AT2G13410, AT5G48140, AT4G08073, AT1G23440, AT2G15630, CLE40, AT3G51200, AT3G56880, AT1G53180, REN1, CRR41, AT3G01520, AT2G03810, AT5G04420, AT2G36950, AT1G76050, AT3G16117, AT4G36010, SRS, 4CL2,
AT2G07365, MGL, CDT1A, DER1, AO1, AT4G38560, AT3G55390, AT3G47010, AGL91, KUP5, AGT3, AT5G37910, AT2G43590, NAC096, AT3G07720, AT3G52480, AT5G35205, EDA31, PTAC12, AT4G18340, SUC5, LHCA4, AT1G19970, SAR1, AT5G56530,
AT2G15690, AT3G27550, IDD1, AT5G33428, AT3G49810, AT1G10020, UGT73B5, PLDP2, AT3G25410, NUDT11, AT1G29660, CHX17, AT3G15200, GolS3, ENODL9, AT4G08330, AT5G18630, AT3G16180, AT1G09260, RALFL22, MYB86, ARI6, AT2G22880, HAM2, AT4G16330,
AT1G38149, AT4G16190, AT2G24545, AT3G59480, AT1G45110, AT1G21670, AT1G68470, AT2G41750, AT4G33380, GTE7, PLPB, QQS, AT1G63230, AT5G10990, BAP2, CML38, AT1G67785, AGL95, ABCB21, ADH1, AT1G42888, LHCB6, AT2G05765, AT5G05360, AT4G05497,
AT4G21950, AT1G12130, AT4G19610, AT3G11180, AT4G18000, AT2G06980, bZIP16, CNGC4, AT1G01980, AHL19, WLIM1, AT5G11930, MIR158b, AT2G25890, GSTU9, AT1G18230, AT4G20080, AT3G48526, AT2G45600, EMB1135, AMY3, AT3G31370, CYP79C1, AT4G27870, AT1G75170,
AT1G15840, AT1G11030, AT5G25940, AT5G07030, SBT4.13, PXY, ALDH10A9, PAB5, AT3G59120, Phox3, NHX1, TET3, ACX4, AT5G28056, AT1G62870, TPR2, AT5G65600, AT1G54035, AZG1, AT1G63810, AT1G30473, AT1G80540, AT2G16955, ICL, WSD1,
AT5G18407, AT1G49920, AT1G67750, AT1G21770, AT4G05523, BOA, BAM3, AT3G05400, AT5G59940, AT2G07395, AT5G56120, AT5G42825, SR1, AT4G33550, HCF244, AT1G06148, HOG1, NFU1, AT5G05840, CSP3, AFP3, CYP78A5, AT3G56580, AT2G31585, PTR2,
AT2G23171, PSBR, MRH6, AT3G14240, AT3G49307, AT3G50290, AT5G22180, ATATH8, AT5G18850, AT3G03170, AT3G07940, AT1G78910, AT4G36770, AT1G19540, AT1G70590, AT3G27910, AT4G39780, NRB4, ELO3, MCA2, AT3G63460, AT5G11810, AT1G04501, MEE18, AT3G29820,
CKX6, HMGB6, AT5G14980, KCO5, AT3G59765, AT5G55100, AT1G27470, AT1G59860, AT5G19970, AT2G27440, Tic22-IV, AT2G15950, AT1G22490, PRP40B, AT4G23740, AT2G30550, ACT7, EMB2770, SEC, IRX15, ENT4, CYP79A4P, Lhca6, AT4G38932, AT4G37950,
AT2G47560, AT2G42220, AT1G01660, CIPK8, AT1G07850, AtNug2, VIP4, AT1G49830, EXPA16, AT5G51980, AT4G39230, AT2G43120, AT3G29260, AT3G12540, AT1G23200, AT4G12680, PHT4;2, GolS2, AT4G09160, AT1G30740, AT2G46170, AT4G01870, BASL, AT5G55320, AT5G66800,
ATN1, ACDO1, AT1G67856, AT5G23170, AT5G03745, AT3G44230, SHOT1, GDH2, AT5G61190, AT1G16740, HAB1, AT1G63200, ELF7, AT2G18340, AT3G54500, CLT2, MAX2, AT4G25580, HB4, AT5G41614, AT3G13270, AT1G15240, TPPH, AT3G52060, GH9B1,
AT5G35555, AT1G36210, DGK7, DFR, PUB29, LHB1B1, IRX14-L, FEI2, AT1G73120, AT2G41990, AT5G66860, AT5G45290, AT5G39570, AT5G47400, AT1G03270, PYL10, AT4G11320, LAC8, AT2G29800, AT5G41330, AT2G42520, AT4G13245, GATA9, AT1G20823, AT1G69250,
ABCC14, AT1G15165, AGL38, FIM1, NAC062, AT3G06750, AT1G79630, AT1G19840, XI-I, SIP2;1, WRKY3, AT5G56100, AT4G14403, AT4G10320, AT1G02030, ROPGAP3, AT1G56100, AT-HSFA7B, EDA39, AT2G33650, AT3G03626, AT3G52800, LTPG1, AT4G03420, AT5G58720,
AT5G52980, AT4G06522, AT5G10278, AT1G62422, AT2G35859, 4CL1, WAG1, AT1G15045, AT3G33205, AT5G27944, AT3G54390, BRI1, AT2G39170, AT3G58720, TPX2, CKX4, AT4G23510, AT4G29950, AT5G40590, IPT1, TBL27, AT3G47490, AT1G31920, UBC10, AT4G00695,
AT2G41225, ZFP8, TBL1, AT3G12150, NodGS, AT5G52500, DYL1, NADK2, SDH2-3, AT2G02400, KT5, AT5G64780, AT2G11910, MYB61, AT1G52615, POD1, AT3G44326, AT4G00755, AT3G56330, GGPS4, AT5G61530, BIP1, RDUF2, AT1G27100, SWP,
AT4G23050, AT2G23890, AT3G58450, AT3G15630, BGLU19, ABCI14, AT5G45540, AT4G03340, AT3G29033, AT3G01430, AT1G21050, AT2G38660, UGP3, EPS1, BIN4, AT4G24231, AT5G17380, AT4G04990, ISU1, AT5G22280, AT5G55040, TCP4, NBS1, ARIA, CRK12,
AT4G01455, CLS, AT3G48950, GH9B16, AT1G18090, MYB33, AT3G19000, YUC3, AT5G04960, RHA3B, LSU3, AT4G37095, OST1, AT1G75000, AT2G07240, AT3G02100, SDR3, AT1G65240, AT4G35720, AT4G10507, G18E, AT5G10760, TCH3, AT2G23210, RLP22,
ARA-2, AT1G20110, AT1G61667, AT4G36270, AT5G45350, GXMT1, GDU3, AT3G30703, IBR3, AT1G26450, AT4G33850, AT3G61280, AT5G03820, EMB3126, MYB31, AT2G39270, AT1G27330, WIP2, ZFHD1, AT1G03070, CKX5, AT5G25280, AT1G28281, GA2OX5, KEG,
RKP, AT1G34060, DAW1, AT3G29786, DOF4.7, AT1G79540, AT3G30710, AT1G16850, ATMIN7, MT2B, AT5G24990, CRR3, AT3G19055, AT2G20605, PRK, AT3G05980, AT4G08876, sks15, ROS3, AT2G41810, AT1G16870, AT5G09370, AT3G18170, AT1G02460, AT1G71840,
AT3G43205, AT2G01010, AT1G47980, AT3G29240, AT1G58590, ATG8B, AT1G54955, AT1G13360, AT2G44370, AT3G18060, SEX4, TRFL2, AT5G63820, CHX21, RPD1, AT2G44300, AT3G19430, AT3G08943, emb2738, AT5G13400, AT5G54700, BSL2, RTFL8, AT2G13150, Hop2,
AT5G20190, AT4G37620, XTH9, cycp3;1, AT5G24510, AT1G33680, AT3G22690, AT2G05290, AT1G60060, AT3G09130, LNG1, AT4G03800, AT3G07470, AT4G24920, PIP3, AT1G03050, AT5G50220, GRF13, AT3G43710, FMO GS-OX3, SDR2, AT1G28540, EDR2, AT2G36571, RBCS3B,
DTA2, AT4G27560, AT3G30330, AMR1, TSPO, AT2G43480, Tudor2, AT5G27240, CYP710A1, MPK5, SKIP1, MENG, AT5G15190, CAF1b, RD21A, AT4G29980, TT10, AT5G30584, AT3G03080, AT3G54760, AT4G15980, SIP1, AT1G25550, AT3G62140, AT5G35540,
CSD1, AT1G27710, PSAH-1, RD22, AT3G54130, AT4G31790, HIS1-3, scpl39, RAD5, AT3G14981, MEE62, FBA1, AT1G51560, AT5G28143, BRG3, OCT2, AT4G30060, AT3G20240, AT1G75760, AT1G56555, AT1G61420, AT3G41345, ASL15, FLA3, AT2G41870,
AT4G02005, SHD, AT5G49100, ALMT1, AT3G25700, AT1G27030, AT5G16460, AT4G01730, AT3G49601, AT3G17750, AT1G74250, AT2G14640, AT4G01883, AT1G04360, WNK3, AT4G21260, CYP78A7, AT2G18540, GSTU19, AT3G52230, GPAT7, AT4G06570, AT2G45390, AtCaN2, ACR7,
AT2G04150, AT5G45280, PFI, AT1G78990, AT5G24970, GRP23, AT3G22270, Hrd1B, MYB73, AT5G64180, PGSIP5, AT1G01300, AT1G05340, AT1G72510, AT3G29725, AT3G52610, AT5G50150, AT3G20340, SIRANBP, NEK1, AT1G49960, TKL, AAE5, LEA, AT1G68350,
AT5G18350, IQD25, AT5G56190, STRS2, pPLAIIIbeta, AT5G44760, AK3, AtLEA4-1, AT3G46420, RIPK, AFH1, AT5G05140, AT1G78150, AT2G17810, AT1G56710, AT2G15695, ETC1, PUB25, AT3G61300, AT5G47050, AT1G46554, AT1G76720, AT3G60238, AT1G29870, AT3G17130,
GRP9, IRX14, AT2G22155, AT1G15320, ATSPO11-1, AT1G35890, AT1G15002, RKF3, SLY1, AT3G53040, LBD4, AT4G37240, AT5G46870, AT1G32975, AT1G44542, AT5G23870, VRN5, AT4G31960, AT1G48720, MYB40, AT5G33421, JAC1, TET9, RABA4E, AT4G39760,
AT5G51540, PFA-DSP1, AT3G03150, AT3G22220, AT1G32890, SRG3, ALDH5F1, AT3G58210, DPD1, AT5G37560, SMC2, AT5G10150, AT5G28675, AT1G54640, AT5G66580, AT5G02430, AT3G21295, HSP17.6II, CID11, BAG7, H2AXA, AT1G64380, AT5G28660, RIC1, AT5G65320,
AT1G05785, AT3G51440, MYB46, AT1G33785, AT5G40860, AT4G17280, AT3G57890, AT5G24810, AT1G71850, YLS5, AT1G54850, AT2G47485, ABF3, AT3G30170, FPF1, LGO, AT5G27870, EDA30, AT5G41060, AAH, AT5G58160, RNEE/G, AT1G67310, AT5G64541, GAMMA CAL2,
AT2G37478, ATK3, CID12, AT5G31685, AT3G33118, AT1G77992, LCR5, KAT2, AT1G03910, PSBQA, CRU2, LHCB2.2, AT2G03140, GUT1, AT3G13310, AT5G09960, EXT13, AT1G01500, AT4G35670, AT5G11500, AT5G65290, AT3G46720, AT3G50651, SIR, GRXS13,
EMB2763, HSFA6B, scpl20, AT5G63640, ATB' BETA, RMA1, NAC3, ABI5, AT5G17262, AT1G18560, AT4G15740, SHL1, AT5G56310, AT5G23110, BIP3, LPPgamma, AT2G04865, AT5G35450, AT5G04320, AT5G11090, KRP2, IBM1, AT2G05642, HB32, AT2G39280,
SCC3, TMT1, CRF4, AT2G27460, AT1G21940, AT1G55260, AT4G12270, AT1G04680, MEE16, CAO, AT3G46450, DEX1, AT4G37690, AT5G63168, SPD1, SAC9, ATXRCC1, AT3G44610, AT4G36500, PAB6, AT5G21280, AT2G05790, AT1G54740, LAC1, AT4G06538,
AT4G35690, AT3G49051, AT5G44820, AT1G69680, GGP1, LFY, AT5G26080, AT2G46520, GTE3, ORP4C, ALY2, AT4G14280, ERF8, AT5G03320, CYP81D4, SDG21, EIF4B2, TPPE, AT5G24210, AT2G43340, AT2G06025, AT5G66330, ANAC087, AT4G00225, AT3G22970,
AT5G58575, RHD1, PHOS32, AT3G31367, AT4G16935, AT3G11110, AT4G11940, Lhca5, AT3G52440, DRD1, TROL, AT5G28620, AT3G58950, AT5G25240, AT1G25422, AT2G47370, AT4G09850, AT3G28923, AT4G21437, AT5G53490, ANK, AT2G37690, LCD, AT1G23330, PHT1;5,
AT5G11700, AT2G30740, AT5G22450, AT5G16200, GPT, AT5G01715, AT5G35604, AT2G14510, AT4G06636, AT2G27940, AIF1, Phox1, AT1G22850, EDA6, AT5G11070, AT1G45688, AT4G39986, NF-YB11, AT3G62950, HAE, MPC, TPR7, CPL3, AT1G07580, BUG22,
GAPCP-1, AHL22, XRCC4, AT1G52415, IQD5, BBX30, AT3G23900, AT1G01390, AT1G80970, MIR842, RUG3, MRL7-L, AT1G20070, CPK25, AT4G14900, TTG2, UGE1, AT3G06530, AT5G52850, AT1G21950, GAT1_2.1, AT1G68430, AT3G62060, AT1G77780, AT5G55560,
AT3G11920, JKD, MYB105, E1 ALPHA, NET1B, CIPK20, AT4G17100, AT3G28590, AT5G09840, EDA8, AT2G07580, SWEET8, AT1G68872, AT5G56880, STR18, AT1G68620, AT3G43540, GATA2, AT5G47550, AT2G21290, AT1G71450, AT2G14940, AT3G53294, AT1G77855, SOM,
SDP6, AT2G16220, AT3G14380, ABCG1, LURE1.3, AT3G04330, ABCB3, AT5G10750, LEC2, AT5G35995, AT3G03100, NYE1, bZIP44, BBX14, MKP1, SCAR4, PRS2, EC1.5, AT4G24780, UBP21, SUT2, ATTPPA, AT2G18240, AT2G43235, RXW8,
AT3G45540, AT4G25890, AT1G57860, PAO2, NIMIN-2, AT4G27852, NdhO, AT3G48440, KICP-02, AT3G15251, BI1, UGT73D1, AT3G51070, AT2G07505, AT2G46910, OFP10, MAKR1, AT2G30100, AT5G67140, ABCG11, AT4G21300, AT5G53910, AT2G27700, AT1G33610, AT4G29440,
WRR4, AT4G39952, AT4G07915, AN3, AT5G60160, IMPA-6, AT2G35050, AT3G20640, AT2G20470, AT5G40800, AT5G38610, AT1G31310, SMU1, VPS54, FBW2, RNL, ALPHA-VPE, AT4G34930, AT3G06570, PRA8, MYB107, LBD38, AT5G17600, AT1G62270, AT2G37190,
AT3G46260, AT1G20480, AT5G63500, AT1G30690, CML11, IPT8, APRR2, ACR12, AT5G47225, AT5G02050, AT4G14060, AT5G66220, AT1G17510, AT4G19090, PMSR3, AT1G43820, SIG4, FRUCT5, AT2G26030, UGT74D1, CAT2, SPPL4, AT3G22133, NRT1.5, AT4G32870,
AT4G33700, UGT85A3, YLS2, AT4G15720, AT5G60710, AT1G13640, AT5G49138, WAK4, CIPK9, AT5G33533, AT5G60350, AT5G02070, ARP, La1, AT1G37100, SEC22, AT3G46904, RKL1, MSI3, AT1G36730, CHX24, IRX12, AT1G23340, AT5G06740, LAP3,
cPT9, AT5G28463, AT3G25240, CYP78A10, AT5G42092, AT5G16210, AT1G72490, SUP, AT5G63085, OCT5, AT2G22080, AGO3, ENODL11, AT3G24640, AT5G36223, AT1G48960, AT3G23633, AT5G40720, SIP3, AT1G77280, AT1G28815, MSRB1, AT1G26380, ZIP7, LOB,
XRCC2, AT5G64572, RGF6, AT1G27090, AT4G02950, AT3G48515, AT5G61820, HTA7, AT2G38480, RSZ21, ATS1, AT4G10160, AT3G28918, AT4G06648, AT1G53600, AT5G15430, IMK2, AT2G17940, NF-YB3, AT3G25130, AT5G57181, HB53, RAP2.6, NUP1, EC1.1,
AT2G42940, NST1, CYP86A4, PRP40A, AT1G71690, AT5G63300, AT5G10730, CIA2, AT4G00085, AT2G40095, AT2G39210, GPX8, BBX28, AT4G24060, AT1G72855, AT5G55640, PAB3, AT5G51010, AT3G47875, AT3G08885, WOX13, AT4G01245, PPK1, AT5G07970, AT1G62520,
AT1G04990, AT3G28170, AT5G38460, AT4G27980, PLAT1, AT5G65250, AT4G05475, AT3G53080, AT5G07950, AT5G40690, AT5G27020, CYP79C2, AT2G44940, AT2G01300, AT1G19000, AT4G23530, AT2G31520, AT5G01850, AT5G62420, AT1G64385, AT4G17975, AT1G34160, FIB, SYP122, AT2G42860,
AT2G47780, AT1G24480, AT5G36260, AT1G67400, AT3G43320, AT1G15970, AT5G19300, AT2G03500, AT5G67455, HIRA, AT3G07210, ERF15, MBD8, CRF3, OBP2, CYP705A5, PYL4, AT4G19095, HMGB4, AT1G77960, BLH4, AT1G54310, AT5G56460, AT3G42320, AT2G21550,
CPSRP54, Iqd4, AT2G42290, AT1G63420, AT5G39920, AGL19, AT2G40004, AT1G48220, AT4G01810, AT2G34010, SYN2, CYCB2;3, AT2G05160, RAV1, TAS3b, AT3G27270, IPT4, AT2G28780, NCED6, AT1G17500, AT1G28040, OFP3, RL3, AT1G43030, BMY3,
ABI4, AT4G04632, AT3G12880, AQI, AT5G04270, SMO1-2, AtVEX1, AT1G76440, AT1G09520, AT2G21300, AT2G16890, YUC5, TPS11, NADP-ME3, AT3G07120, ATP-PRT2, TAT7, EC1.3, GSTF6, ESP1, AT5G51270, AT1G21790, GPAT6, PIN6, RVE1,
eIF4E3, AT1G36105, AT1G36880, BRU6, TZP, AT1G52770, AtMT4b, SUC1, AT1G23052, AT4G30490, MSR1, RAX2, AT1G33590, AT5G46390, SPDS1, TIP3;1, AT5G08570, AT4G38700, HTB11, AT1G10400, AT2G30700, GBF2, KIN10, AT2G47890, AT5G22090,
AT4G04392, PP2A, AT4G16500, YSL6, UBC20, DOG1, MYB85, GLK2, AT1G03520, CDKB1;1, AT5G38520, STP6, MIOX1, AT3G06335, TPK2, AT5G05350, AT5G38990, AT2G42360, AT5G11242, AT2G07000, AT1G22320
